GO term: neuropeptide receptor activity
Species: Danio rerio
Database: Gene Ontology annotations
Description: Combining with a neuropeptide to initiate a change in cell activity.
Identifier: GO:0008188
Parent terms: is a G protein-coupled peptide receptor activity
Child terms with annotated genes: neuromedin U receptor activity (3); galanin receptor activity (5); corticotropin receptor activity (2); beta-endorphin receptor activity (1); neuropeptide Y receptor activity (6); somatostatin receptor activity (7); tachykinin receptor activity (1); G protein-coupled neurotensin receptor activity (1)
Aspect: molecular function
Evidence codes: IBA biological aspect of ancestor; IDA direct assay; IEA electronic annotation

Genes annotated directly (3):
- nmur1a (neuromedin U receptor 1a): enables, IBA; IEA
- nmur1b (neuromedin U receptor 1b): enables, IBA; IEA
- qrfprb (pyroglutamylated RFamide peptide receptor b): enables, IDA (occurs in cytoplasm) PMID:32470519

Genes annotated directly: enables, IBA (5):
- cckbrb (cholecystokinin B receptor b)
- gpr83 (G protein-coupled receptor 83)
- grpr (gastrin releasing peptide receptor)
- nmbr (neuromedin B receptor)
- npy1r (neuropeptide Y receptor Y1)

Genes annotated directly: enables, IEA (5):
- npffr2a (neuropeptide FF receptor 2a)
- gpr139 (G protein-coupled receptor 139)
- nmur3 (neuromedin U receptor 3)
- npffr1l3 (neuropeptide FF receptor 1 like 3)
- npbwr2b (neuropeptides B/W receptor 2b)

Further genes annotated to more specific terms (20):
npy2r, sstr5, mrap, gal, ntsr1, sstr1b, sstr3a, npy8ar, galr2a, sstr1a, sstr3b, npy2rl, sstr2b, galr2b, galr1a, galr1b, mc2r, oprm1, sstr2a, tacr2
